Gene list: dnmt3b
Organism: Homo sapiens
Source: Harmonizome dataset GeneRIF Biological Term Annotations
Set type: biological term
Association: gene-biological term associations from literature-supported statements describing functions of genes
Measurement: association by literature curation
DNA (cytosine-5-)-methyltransferase 3 beta. CpG methylation is an epigenetic modification that is important for embryonic development, imprinting, and X-chromosome inactivation. Studies in mice have demonstrated that DNA methylation is required for mammalian development. This gene encodes a DNA methyltransferase which is thought to function in de novo methylation, rather than maintenance methylation. The protein localizes primarily to the nucleus and its expression is developmentally regulated. Mutations in this gene cause the immunodeficiency-centromeric instability-facial anomalies (ICF) syndrome. Eight alternatively spliced transcript variants have been described. The full length sequences of variants 4 and 5 have not been determined. [provided by RefSeq, May 2011] (NCBI Entrez Gene Database, 1789)

Genes (46):
- POU5F1 (POU class 5 homeobox 1)
- GH1 (growth hormone 1)
- DNMT3L (DNA methyltransferase 3 like)
- MIR26A1 (microRNA 26a-1)
- TRDMT1 (tRNA aspartic acid methyltransferase 1)
- AKT1 (AKT serine/threonine kinase 1)
- CDKN2B (cyclin dependent kinase inhibitor 2B)
- DNMT1 (DNA methyltransferase 1)
- GABRA1 (gamma-aminobutyric acid type A receptor subunit alpha1)
- XIST (X inactive specific transcript)
- DRD1 (dopamine receptor D1)
- SUMO1 (small ubiquitin like modifier 1)
- ZBTB24 (zinc finger and BTB domain containing 24)
- AHCY (adenosylhomocysteinase)
- ESR1 (estrogen receptor 1)
- HRAS (HRas proto-oncogene, GTPase)
- SNCG (synuclein gamma)
- RASSF1 (Ras association domain family member 1)
- SIRT1 (sirtuin 1)
- FHIT (fragile histidine triad diadenosine triphosphatase)
- JUP (junction plakoglobin)
- PIK3CG (phosphatidylinositol-4,5-bisphosphate 3-kinase catalytic subunit gamma)
- TTYH1 (tweety family member 1)
- CDH1 (cadherin 1)
- MBD2 (methyl-CpG binding domain protein 2)
- CBX4 (chromobox 4)
- CXCL12 (C-X-C motif chemokine ligand 12)
- IL15 (interleukin 15)
- DNMT3B (DNA methyltransferase 3 beta)
- DNMT3A (DNA methyltransferase 3 alpha)
- FGFR3 (fibroblast growth factor receptor 3)
- TNFRSF10B (TNF receptor superfamily member 10b)
- CASP8 (caspase 8)
- CENPC (centromere protein C)
- FOXP3 (forkhead box P3)
- CDKN2A (cyclin dependent kinase inhibitor 2A)
- MIR29B1 (microRNA 29b-1)
- UHRF1 (ubiquitin like with PHD and ring finger domains 1)
- HOXB3 (homeobox B3)
- HOXB13 (homeobox B13)
- TWIST1 (twist family bHLH transcription factor 1)
- ZHX1 (zinc fingers and homeoboxes 1)
- WRN (WRN RecQ like helicase)
- CXCR4 (C-X-C motif chemokine receptor 4)
- SHMT1 (serine hydroxymethyltransferase 1)
- MPO (myeloperoxidase)
